# lysophospholipid acyltransferase activity

Organism: Arabidopsis thaliana
Source: Gene Ontology annotations
Aspect: molecular function
Evidence codes: IDA direct assay; IGI genetic interaction

Catalysis of the transfer of acyl groups from an acyl-CoA to a lysophospholipid.

Genes annotated directly (5):
- At1g78690p (Phospholipid/glycerol acyltransferase family protein): enables, IDA PMID:28888983
- LPLAT2 (MBOAT (membrane bound O-acyl transferase) family protein): enables, IGI with SGD:S000005701 PMID:22212851; IGI with LPLAT1 PMID:25268378
- AT1G80950 (Phospholipid/glycerol acyltransferase family protein): enables, IDA PMID:19445718
- LPLAT1 (MBOAT (membrane bound O-acyl transferase) family protein): enables, IGI with SGD:S000005701 PMID:22212851; IGI with LPLAT2 PMID:25268378
- AT2G45670 (calcineurin B subunit-like protein): enables, IDA PMID:19445718

Further genes annotated to more specific terms (7):
AT4G24160, AT5G38360, ATS2, LPAT2, LPAT3, LPAT4, LPAT5

Identifier: GO:0071617
Parent terms: is a acyltransferase activity, transferring groups other than amino-acyl groups
Child terms with annotated genes: lysophosphatidic acid acyltransferase activity (8); lysophosphatidylethanolamine acyltransferase activity (2)
